CA1 (Homo sapiens): relations recorded in MSigDB transcription factor motif sets

CA1 has its expression controlled by GATA1 [PMID 16407849].